Kinase: RIPK2 (receptor interacting serine/threonine kinase 2)
Species: Homo sapiens
Database: KEA3, HIPPIE library
Content: binding partners from HIPPIE

Interacting proteins (95):
- ACTG1 (actin gamma 1)
- ATP5F1D (ATP synthase F1 subunit delta)
- BCL10 (BCL10 immune signaling adaptor)
- BIRC2 (baculoviral IAP repeat containing 2)
- BIRC3 (baculoviral IAP repeat containing 3)
- CARD11 (caspase recruitment domain family member 11)
- CARD16 (caspase recruitment domain family member 16)
- CARD6 (caspase recruitment domain family member 6)
- CARD9 (caspase recruitment domain family member 9)
- CASP1 (caspase 1)
- CASP8 (caspase 8)
- CD40 (CD40 molecule)
- CEP43 (centrosomal protein 43)
- CFLAR (CASP8 and FADD like apoptosis regulator)
- CHUK (component of inhibitor of nuclear factor kappa B kinase complex)
- ECHS1 (enoyl-CoA hydratase, short chain 1)
- ENO1 (enolase 1)
- EZR (ezrin)
- FABP5 (fatty acid binding protein 5)
- FADD (Fas associated via death domain)
- GAPDH (glyceraldehyde-3-phosphate dehydrogenase)
- GEMIN4 (gem nuclear organelle associated protein 4)
- GXYLT1 (glucoside xylosyltransferase 1)
- HADHB (hydroxyacyl-CoA dehydrogenase trifunctional multienzyme complex subunit beta)
- HNRNPA3 (heterogeneous nuclear ribonucleoprotein A3)
- HSP90AA1 (heat shock protein 90 alpha family class A member 1)
- HSPA2 (heat shock protein family A (Hsp70) member 2)
- HSPA6 (heat shock protein family A (Hsp70) member 6)
- HSPA8 (heat shock protein family A (Hsp70) member 8)
- IKBKB (inhibitor of nuclear factor kappa B kinase subunit beta)
- IKBKG (inhibitor of nuclear factor kappa B kinase regulatory subunit gamma)
- IRAK1 (interleukin 1 receptor associated kinase 1)
- IRF4 (interferon regulatory factor 4)
- KCTD12 (potassium channel tetramerization domain containing 12)
- KDM3A (lysine demethylase 3A)
- KIF14 (kinesin family member 14)
- LRRK2 (leucine rich repeat kinase 2)
- MAP3K4 (mitogen-activated protein kinase kinase kinase 4)
- MAP3K7 (mitogen-activated protein kinase kinase kinase 7)
- MAPK12 (mitogen-activated protein kinase 12)
- MAPK13 (mitogen-activated protein kinase 13)
- MAPK14 (mitogen-activated protein kinase 14)
- MAPK3 (mitogen-activated protein kinase 3)
- MAVS (mitochondrial antiviral signaling protein)
- MOV10 (Mov10 RNA helicase)
- MYD88 (MYD88 innate immune signal transduction adaptor)
- MYH10 (myosin heavy chain 10)
- MYH9 (myosin heavy chain 9)
- MYO1D (myosin ID)
- NFATC2 (nuclear factor of activated T cells 2)
- NFKB1 (nuclear factor kappa B subunit 1)
- NGFR (nerve growth factor receptor)
- NOD1 (nucleotide binding oligomerization domain containing 1)
- NOD2 (nucleotide binding oligomerization domain containing 2)
- NXF1 (nuclear RNA export factor 1)
- PCMT1 (protein-L-isoaspartate (D-aspartate) O-methyltransferase)
- PELI3 (pellino E3 ubiquitin protein ligase family member 3)
- PHB2 (prohibitin 2)
- PICALM (phosphatidylinositol binding clathrin assembly protein)
- PRKCI (protein kinase C iota)
- PRKCZ (protein kinase C zeta)
- PRMT2 (protein arginine methyltransferase 2)
- PSMA6 (proteasome 20S subunit alpha 6)
- PSMA7 (proteasome 20S subunit alpha 7)
- PSMB5 (proteasome 20S subunit beta 5)
- RIPK1 (receptor interacting serine/threonine kinase 1)
- RIPK2 (receptor interacting serine/threonine kinase 2)
- RNF31 (ring finger protein 31)
- RPL36 (ribosomal protein L36)
- RPL38 (ribosomal protein L38)
- RPS14 (ribosomal protein S14)
- SHMT2 (serine hydroxymethyltransferase 2)
- SMAD4 (SMAD family member 4)
- SOD2 (superoxide dismutase 2)
- TAB1 (TGF-beta activated kinase 1 (MAP3K7) binding protein 1)
- TAB2 (TGF-beta activated kinase 1 (MAP3K7) binding protein 2)
- TLR2 (toll like receptor 2)
- TLR4 (toll like receptor 4)
- TNFRSF1A (TNF receptor superfamily member 1A)
- TRAF1 (TNF receptor associated factor 1)
- TRAF2 (TNF receptor associated factor 2)
- TRAF3 (TNF receptor associated factor 3)
- TRAF4 (TNF receptor associated factor 4)
- TRAF5 (TNF receptor associated factor 5)
- TRAF6 (TNF receptor associated factor 6)
- TRIM14 (tripartite motif containing 14)
- TRIP6 (thyroid hormone receptor interactor 6)
- TUBA3C (tubulin alpha 3c)
- TUBB2B (tubulin beta 2B class IIb)
- TUBB4A (tubulin beta 4A class IVa)
- UBE2I (ubiquitin conjugating enzyme E2 I)
- VDAC1 (voltage dependent anion channel 1)
- VIM (vimentin)
- XIAP (X-linked inhibitor of apoptosis)
- ZNRF4 (zinc and ring finger 4)
